PMC6039344 F1
Homo sapiens, Enrichr library PFOCR Pathways 2023

Study: PMC6039344
Set type: genes read from a pathway figure of a published paper
Resource: https://pfocr.wikipathways.org/

Genes (36):
- FBXL19 (F-box and leucine rich repeat protein 19)
- TMED1 (transmembrane p24 trafficking protein 1)
- SELE (selectin E)
- MYD88 (MYD88 innate immune signal transduction adaptor)
- ABCG1 (ATP binding cassette subfamily G member 1)
- FOS (Fos proto-oncogene, AP-1 transcription factor subunit)
- AREG (amphiregulin)
- IRAK4 (interleukin 1 receptor associated kinase 4)
- CSF2 (colony stimulating factor 2)
- CCL2 (C-C motif chemokine ligand 2)
- FLG (filaggrin)
- MAPK3 (mitogen-activated protein kinase 3)
- PCNA (proliferating cell nuclear antigen)
- TNFSF11 (TNF superfamily member 11)
- MMP3 (matrix metallopeptidase 3)
- CCL17 (C-C motif chemokine ligand 17)
- ARG1 (arginase 1)
- IL33R (interleukin 33 receptor)
- CCL22 (C-C motif chemokine ligand 22)
- IL33 (interleukin 33)
- NFKB1 (nuclear factor kappa B subunit 1)
- TNF (tumor necrosis factor)
- JUN (Jun proto-oncogene, AP-1 transcription factor subunit)
- PLAU (plasminogen activator, urokinase)
- IL13 (interleukin 13)
- RELA (RELA proto-oncogene, NF-kB subunit)
- PTK2 (protein tyrosine kinase 2)
- IL6 (interleukin 6)
- CCL12
- MTOR (mechanistic target of rapamycin kinase)
- CCL11 (C-C motif chemokine ligand 11)
- TSLP (thymic stromal lymphopoietin)
- CDKN2B (cyclin dependent kinase inhibitor 2B)
- TGFB1 (transforming growth factor beta 1)
- CCL20 (C-C motif chemokine ligand 20)
- TYR (tyrosinase)
